hsa-miR-1180
Homo sapiens, Enrichr library TargetScan microRNA 2017

Set type: predicted targets of a microRNA
Resource: http://www.targetscan.org/

Genes (481):
ABCC6, ACKR2, ACSS2, ACTRT2, ADAMTS1, ADAMTS10, ADARB2, ADGRE2, ADH6, ADISSP, ADRA1D, AFF3, AFG2A, AGBL4, AGK, AK2, AKR1C2, AMIGO3, AMZ1, ANO6, APLP2, ARAP1, ARFRP1, ARHGEF38, ARID1B,
ARNT2, ASXL3, ATG4A, ATP1A1, ATXN3, B4GALT7, BAD, BCCIP, BCL2L2-PABPN1, BCR, BICDL1, BIN2, BMF, BMP8A, BMPR2, BNIP5, BORCS7, BRD3, BTBD19, C11orf52, C11orf87, C1orf198, C1orf21, C20orf203, C5,
C6orf120, C8orf82, CACNB2, CACNG2, CADM3, CAMKK2, CAMSAP1, CAPN6, CASK, CBL, CBLN1, CCDC140, CCDC3, CCNF, CD53, CDCP1, CDH6, CDIP1, CDK5R2, CELSR1, CENPO, CEP41, CEP63, CERS3, CIROZ,
CLCN7, CLYBL, CMTM7, CNDP2, CNPY1, CNTN4, COG5, COL12A1, COL1A1, COL23A1, COX19, CPD, CPTP, CSF1, CTBP1, CTC1, CTDSP2, CTIF, CTU2, CUX1, CXCR3, CYB561, CYP26B1, DACH2, DCAF4L2,
DDX31, DDX46, DENND11, DGKZ, DHX33, DLC1, DLX1, DMD, DNAH11, DNAJC6, DNASE1L1, DOCK3, DOK4, DYRK2, ECE1, EFHC1, EFNA2, EIF1, EIF4B, ELAPOR1, ELF5, ELFN2, EMB, ETS1, EVA1A,
EYA1, FAAP100, FAIM2, FAM174B, FAXDC2, FECH, FGFR3, FHOD1, FOXE1, FOXK1, FOXN3, FOXP4, FRAT1, FUOM, FZD2, GALNT17, GAPDHS, GBGT1, GCOM1, GGACT, GGPS1, GGT6, GIGYF2, GINS3, GINS4,
GJD3, GLG1, GLI2, GLIS1, GOLT1B, GPR17, GPR173, GPR180, GREM2, GRIA4, GRIN2A, GRIP2, GRM1, H2AC6, HAND2, HAUS3, HECTD3, HECW1, HES2, HIP1, HMG20B, HNRNPA2B1, HOXA10, HOXA3, HOXB4,
HPCA, HPCAL4, HPR, ID3, IER5, IFFO2, IGDCC3, IL17RE, IL25, IMPG2, INF2, INPPL1, ISG15, ISOC2, ITIH6, KAAG1, KANSL1, KANSL3, KBTBD11, KCNA6, KCNE4, KCNH7, KIF13B, KLF10, KLF12,
KLF14, KLHDC4, KLHL36, KLLN, KMT2A, KRTAP5-10, KRTAP5-11, LHFPL3, LINC02693, LINC02694, LINC02872, LMO4, LRCH4, LRIG1, LRP12, LRPAP1, LRRC27, LSM5, MAFK, MAP2K7, MAP3K14, MAPDA, MAPRE3, MARCO, MBNL1,
MCC, MCF2L2, MDM4, MED13L, METTL16, METTL21A, MFAP1, MICAL3, MIR646HG, MKNK2, MLC1, MLEC, MLLT1, MN1, MOB3A, MPHOSPH8, MPRIP, MRPL23, MSI1, MTMR9, MTUS2, MYADML2, MYO10, MYO15A, NCOA4,
NCS1, NDOR1, NDRG1, NDST1, NELFB, NFAM1, NID1, NKX2-4, NRBF2, NRN1, NRXN2, NTRK1, NUDT16L1, NYX, OLFM2, OLIG1, OTUB2, OTUD3, OTUD6A, OTUD7B, P2RX5, P4HB, PABIR1, PABPN1, PAGR1,
PCDH9, PCID2, PCSK1, PCYT2, PDPR, PEDS1-UBE2V1, PEX11G, PHF14, PHLDB3, PIGS, PINK1, PITPNA, PLA2G4F, PLET1, PLXNB2, PLXNB3, PPARGC1B, PPHLN1, PPM1E, PPP1R17, PPP1R3B, PPP2R5E, PRDM7, PRIMA1, PRKCA,
PRLR, PRR23A, PRR23C, PRRX2, PTAFR, PTPN2, QSOX2, RAB6A, RAB6C, RALGPS1, RANBP10, RAPGEF1, RAPGEF2, RAPGEF6, RASA4, RASAL2, RER1, RIMS1, RIMS4, RIPPLY1, RNF40, RNF7, RPS19BP1, RPS6KA1, RTL6,
RUFY1, RXRA, S1PR2, S1PR3, SACK1C, SAPCD2, SBF1, SCAMP1, SCAMP4, SCMH1, SCN5A, SCRT2, SDF4, SEC14L1, SEMA4F, SEMA5A, SEPTIN11, SERPINH1, SGCD, SH2D4A, SH3BGRL2, SH3BP2, SH3BP4, SH3RF1, SHISAL1,
SKP1, SLAIN2, SLC1A4, SLC25A15, SLC25A33, SLC25A34, SLC25A45, SLC26A4, SLC32A1, SLC39A7, SLC6A1, SLC6A20, SMG6, SMURF1, SNRPA, SNX19, SNX29, SOX14, SP1, SP8, SPATS2L, SPN, SPRY4, SPRYD3, SPSB1,
SPTBN4, SRD5A2, ST3GAL3, STON1, STRA6, STRN, STUM, SUN1, SYNDIG1, SYNM, SZT2, TACSTD2, TBC1D22A, TBC1D28, TBC1D5, TBCE, TBX15, TBX2, TBX5, TEF, TFEB, TGFB1I1, THBS2, THNSL2, THSD4,
TIRAP, TLE3, TLR9, TMCO4, TMED5, TMEM185A, TMEM201, TMEM254, TMEM255A, TMEM88, TMEM92, TMIE, TMTC2, TNFAIP3, TNIP2, TNPO2, TOR1AIP2, TOR4A, TPH2, TRAM2, TRAPPC11, TRAPPC3, TRDMT1, TRIM24, TRIM62,
TRIM9, TRIP13, TSPAN14, TTLL4, TTYH3, TXK, TXNDC17, UBE2D4, UBE2J2, UBE2V1, UBR7, UCK2, URB1, USP6NL, UTP15, VASN, VEGFB, VGF, VIPR2, VIT, WASF2, WDR1, WDR5, WDR5B, WDR7,
WDR76, WIPF2, WNK1, WNT8B, XPNPEP2, XYLT1, YAP1, ZBED1, ZBED2, ZBTB10, ZBTB38, ZDHHC18, ZFP41, ZMIZ1, ZNF213, ZNF276, ZNF317, ZNF333, ZNF341, ZNF517, ZNF555, ZNF585A, ZNF589, ZNF605, ZNF609,
ZNF618, ZNF653, ZNF710, ZNF837, ZNHIT1, ZSWIM6
